microRNA set: Dendritic Cells
Species: Mus musculus
Database: miEAA, miRWalk Organs mature

microRNAs (4):
- mmu-miR-148a-3p
- mmu-miR-148b-3p
- mmu-miR-152-3p
- mmu-miR-155-5p
